Organism: Homo sapiens
Source: Harmonizome dataset HMDB Metabolites of Enzymes
Set type: metabolite
Association: protein-metabolite associations by manual literature curation
Measurement: association by literature curation

Genes (34):
- PNLIP (pancreatic lipase)
- CEL (carboxyl ester lipase)
- LIPF (lipase F, gastric type)
- P4HB (prolyl 4-hydroxylase subunit beta)
- LIPA (lipase A, lysosomal acid type)
- APOB (apolipoprotein B)
- PNPLA3 (patatin like domain 3, 1-acylglycerol-3-phosphate O-acyltransferase)
- LIPE (lipase E, hormone sensitive type)
- MOGAT1 (monoacylglycerol O-acyltransferase 1)
- SLC27A1 (solute carrier family 27 member 1)
- DGAT2 (diacylglycerol O-acyltransferase 2)
- DGAT1 (diacylglycerol O-acyltransferase 1)
- LPL (lipoprotein lipase)
- MGLL (monoglyceride lipase)
- CPT1B (carnitine palmitoyltransferase 1B)
- LIPG (lipase G, endothelial type)
- MTTP (microsomal triglyceride transfer protein)
- PNLIPRP2 (pancreatic lipase related protein 2 (gene/pseudogene))
- LIPC (lipase C, hepatic type)
- MOGAT2 (monoacylglycerol O-acyltransferase 2)
- APOA1 (apolipoprotein A1)
- APOC3 (apolipoprotein C3)
- APOA5 (apolipoprotein A5)
- CES1 (carboxylesterase 1)
- APOA4 (apolipoprotein A4)
- CD36 (CD36 molecule (CD36 blood group))
- CPT2 (carnitine palmitoyltransferase 2)
- PNLIPRP1 (pancreatic lipase related protein 1)
- APOE (apolipoprotein E)
- PLB1 (phospholipase B1)
- CPT1A (carnitine palmitoyltransferase 1A)
- CETP (cholesteryl ester transfer protein)
- PNPLA4 (patatin like domain 4, phospholipase and triacylglycerol lipase)
- MOGAT3 (monoacylglycerol O-acyltransferase 3)

Gene list: TG(18:2(9Z,12Z)/20:4(8Z,11Z,14Z,17Z)/22:5(4Z,7Z,10Z,13Z,16Z))
Link: http://www.hmdb.ca/metabolites/HMDB52778
